Organism: Drosophila melanogaster
Source: Alliance of Genome Resources disease annotations
Evidence codes: IEA electronic annotation

Associated genes (1):
- ry (rosy): implicated via orthology, IEA based on XDH (Hsa)

Disease: xanthinuria type I
A xanthinuria characterized by isolated deficiency of xanthine dehydrogenase that has material basis in homozygous or compound heterozygous mutation in the XDH gene on chromosome 2p23.
Identifier: DOID:0070452
Synonyms: HEREDITARY XANTHINURIA TYPE 1; XAN1
Parent terms: is a xanthinuria
